# PMC3470785-NIHMS377161-supplement-14.pdf-279-LEF1 LEF1

Organism: Homo sapiens
Source: Enrichr library Rummagene transcription factors
Set type: gene sets mined from supplementary tables of open-access papers
Resource: https://rummagene.com/

Genes (25):
AAMDC, AHI1, APOO, CALHM2, E2F5, FAM174C, FCMR, GDF15, HMGN5, KCNMA1, MED27, MIS12, NCAPH2, NOL3, PIMREG, PIPOX, PRMT2, RBM48, RPH3AL, SCLY, SOAT1, STAP2, TAF1D, TAF9B, TRAF3

Study: PMC3470785
